anterior segment dysgenesis 3
Rattus norvegicus, Alliance of Genome Resources disease annotations

An anterior segment dysgenesis that has material basis in heterozygous mutation in the FOXC1 gene on chromosome 6p25.

Identifier: DOID:0080608
Synonyms: ASGD3; FOXC1-RELATED ANTERIOR SEGMENT DYSGENESIS; glaucoma iridogoniodysplasia, familial; IGDA; IRID 1; IRID1
Parent terms: is a autosomal dominant disease; is a anterior segment dysgenesis; is a glaucoma
Evidence codes: IEA electronic annotation

Associated genes (1):
- Foxc1 (forkhead box C1): implicated via orthology, IEA based on FOXC1 (Hsa)
